Phenotype: Poor gross motor coordination
Species: Homo sapiens
Database: Human Phenotype Ontology gene annotations
Description: An abnormality of the ability (skills) to perform a precise movement of large muscles with the intent to perform a specific act. Gross motor skills are required to mediate movements of the arms, legs, and other large body parts.
Identifier: HP:0007015
Synonyms: Gross motor impairment
Parent terms: is a Incoordination

Genes with this phenotype in their diseases (23):
- CAMTA1 (calmodulin binding transcription activator 1): cerebellar dysfunction with variable cognitive and behavioral abnormalities (OMIM:614756, 1/3)
- DCX (doublecortin): Lissencephaly type 1 due to doublecortin gene mutation (ORPHA:2148, frequent)
- FKRP (fukutin related protein): Congenital muscular dystrophy with intellectual disability (ORPHA:370968, frequent)
- FOXP2 (forkhead box P2): Isolated childhood apraxia of speech (ORPHA:209908, occasional)
- GDAP1 (ganglioside induced differentiation associated protein 1): Charcot-Marie-Tooth disease type 4A (ORPHA:99948, very frequent)
- GMPPB (GDP-mannose pyrophosphorylase B): Congenital muscular dystrophy with intellectual disability (ORPHA:370968, frequent)
- HERC2 (HECT and RLD domain containing E3 ubiquitin protein ligase 2): Prader-Willi syndrome (OMIM:176270)
- KCNQ2 (potassium voltage-gated channel subfamily Q member 2): KCNQ2-related developmental and epileptic encephalopathy (ORPHA:439218, frequent)
- KDM6B (lysine demethylase 6B): neurodevelopmental disorder with coarse facies and mild distal skeletal abnormalities (OMIM:618505, 3/3)
- LARGE1 (LARGE xylosyl- and glucuronyltransferase 1): Congenital muscular dystrophy with intellectual disability (ORPHA:370968, frequent)
- MAGEL2 (MAGE family member L2): Prader-Willi syndrome (OMIM:176270)
- MKRN3 (makorin ring finger protein 3): Prader-Willi syndrome (OMIM:176270)
- MKRN3-AS1 (MKRN3 antisense RNA 1): Prader-Willi syndrome (OMIM:176270)
- NPAP1 (nuclear pore associated protein 1): Prader-Willi syndrome (OMIM:176270)
- PDHX (pyruvate dehydrogenase complex component X): pyruvate dehydrogenase E3-binding protein deficiency (OMIM:245349)
- POMT1 (protein O-mannosyltransferase 1): Congenital muscular dystrophy with intellectual disability (ORPHA:370968, frequent)
- POMT2 (protein O-mannosyltransferase 2): Congenital muscular dystrophy with intellectual disability (ORPHA:370968, frequent)
- PWAR1 (Prader Willi/Angelman region RNA 1): Prader-Willi syndrome (OMIM:176270)
- PWRN1 (Prader-Willi region non-protein coding RNA 1): Prader-Willi syndrome (OMIM:176270)
- RFC4 (replication factor C subunit 4): Morimoto-Ryu-Malicdan neuromuscular syndrome (OMIM:621010, 6/7)
- SNHG14 (small nucleolar RNA host gene 14): Prader-Willi syndrome (OMIM:176270)
- SNORD115-1 (small nucleolar RNA, C/D box 115-1): Prader-Willi syndrome (OMIM:176270)
- SNORD116-1 (small nucleolar RNA, C/D box 116-1): Prader-Willi syndrome (OMIM:176270)
